Circulatory System Development (GO:0072359)
Homo sapiens, Enrichr library GO Biological Process 2026

Set type: genes annotated to a Gene Ontology biological process
Resource: http://www.geneontology.org/

Genes (141):
KDM6A NXN SMYD2 RBPJ CACNA1C CALCA SOX18 PDLIM4 TCF21 FOXL1 ECE1 PDLIM1 TGFBR1 BMP2 ISL1 STK11 POPDC3 IRX4 FLRT3 PKD2 SMG9 CFC1B BMP6 PIK3CA SHH
GLI2 POU4F1 NCOA6 POPDC1 ACVRL1 PDGFB PTPN11 MYL2 SRF RAMP2 PDLIM3 STRA6 FBXW7 UTY CRIPTO3 HSPG2 ADAP2 PCSK5 PKD1 HEY2 KAT2B MIXL1 KAT2A PKP2 TAB2
SMYD3 POPDC2 PTEN TGFB3 HEY1 SMYD1 AKAP13 ZDHHC16 TGFBR2 TBX5 DVL2 LDB3 CDKN1B NF1 SLC2A10 HAND2 SALL1 PRICKLE4 ERBB3 DZIP1 CCM2 CACYBP SLC2A12 BORCS8 ID2
COL3A1 MEF2C GJA1 NOTCH4 TNNI3 FOXC2 TBX1 SH3PXD2B MEF2B NEK8 CITED2 HEG1 TGFB1 SOX17 OSR1 WT1 DNAAF4 HAND1 CRB2 CRIPTO TSC2 GJA5 EEF1AKMT4-ECE2 NTRK3 HDAC9
CRIP1 SOX9 APELA MKKS FBN1 BMP5 PDLIM5 MEF2A SMYD4 CFC1 ZFPM1 FGF12 TH MICAL2 PDLIM7 PDLIM2 POU4F2 FOXF1 FLT4 TEK ACVR1 APLNR ALPK3 RBP4 FN1
WNT3A BCOR TGFB2 ERBB4 MTHFD1 CASP8 BMP7 SOX4 CDKN1A POU6F1 WDR11 FOXC1 CXADR NOTCH1 KDM6B ZFPM2
